maintenance of synapse structure
Sus scrofa, Gene Ontology annotations

A process that preserves the structural organistation and orientation of a synaptic cellular component such as the synaptic cytoskeleton and molecular scaffolds.

Identifier: GO:0099558
Synonyms: synaptic maintenance
Parent terms: is a cell junction maintenance; is a synapse organization
Child terms with annotated genes: maintenance of presynaptic active zone structure (6); maintenance of postsynaptic specialization structure (8)
Aspect: biological process
Evidence codes: IBA biological aspect of ancestor; IEA electronic annotation; ISS sequence or structural similarity

Genes annotated directly (3):
- CBLN1 (cerebellin 1 precursor): involved in, ISS
- CBLN2 (cerebellin 2 precursor): involved in, IBA; IEA
- PLXNA4 (plexin A4): involved in, IEA

Genes annotated directly: involved in, IBA (5):
- C1QL1 (complement C1q like 1)
- C1QL2 (complement C1q like 2)
- C1QL3 (complement C1q like 3)
- C1QL4 (complement C1q like 4)
- CBLN4 (cerebellin 4 precursor)

Further genes annotated to more specific terms (14):
- SYNGAP1 (synaptic Ras GTPase activating protein 1)
- DLG2 (discs large MAGUK scaffold protein 2)
- TANC2 (tetratricopeptide repeat, ankyrin repeat and coiled-coil containing 2)
- CADM1 (cell adhesion molecule 1)
- BSN (bassoon presynaptic cytomatrix protein)
- ERC1 (ELKS/RAB6-interacting/CAST family member 1)
- MPP2 (MAGUK p55 scaffold protein 2)
- RIMS3 (regulating synaptic membrane exocytosis 3)
- RIMS1 (regulating synaptic membrane exocytosis 1)
- ERC2 (ELKS/RAB6-interacting/CAST family member 2)
- PRICKLE1 (prickle planar cell polarity protein 1)
- DLG1 (discs large MAGUK scaffold protein 1)
- RAB3A (RAB3A, member RAS oncogene family)
- SHANK1 (SH3 and multiple ankyrin repeat domains 1)
